Organism: Homo sapiens
Source: Human Phenotype Ontology gene annotations

Genes with this phenotype in their diseases (74):
- AAAS (aladin WD repeat nucleoporin): triple-A syndrome (OMIM:231550, 4/17)
- ACOX1 (acyl-CoA oxidase 1): Mitchell syndrome (OMIM:618960)
- ADH1C (alcohol dehydrogenase 1C (class I), gamma polypeptide): late-onset Parkinson disease (OMIM:168600, occasional)
- ASCL1 (achaete-scute family bHLH transcription factor 1): Haddad syndrome (ORPHA:99803, very frequent)
- ATP1A2 (ATPase Na+/K+ transporting subunit alpha 2): Alternating hemiplegia of childhood (ORPHA:2131, frequent)
- ATP1A3 (ATPase Na+/K+ transporting subunit alpha 3): Alternating hemiplegia of childhood (ORPHA:2131, frequent)
- ATXN2 (ataxin 2): late-onset Parkinson disease (OMIM:168600, occasional)
- ATXN3 (ataxin 3): Machado-Joseph disease (OMIM:109150, occasional); late-onset Parkinson disease (OMIM:168600, occasional)
- ATXN8OS (ATXN8 opposite strand lncRNA): late-onset Parkinson disease (OMIM:168600, occasional)
- B2M (beta-2-microglobulin): Variant ABeta2M amyloidosis (ORPHA:314652, occasional)
- BRAT1 (BRCA1 associated ATM activator 1): neonatal-onset encephalopathy with rigidity and seizures (OMIM:614498)
- CACNA1A (calcium voltage-gated channel subunit alpha1 A): Alternating hemiplegia of childhood (ORPHA:2131, frequent)
- CCT5 (chaperonin containing TCP1 subunit 5): Mutilating hereditary sensory neuropathy with spastic paraplegia (ORPHA:139578, very frequent)
- CISD2 (CDGSH iron sulfur domain 2): Wolfram syndrome (ORPHA:3463, occasional)
- COQ2 (coenzyme Q2, polyprenyltransferase): Multiple system atrophy, cerebellar type (ORPHA:227510, frequent); multiple system atrophy (OMIM:146500); Multiple system atrophy, parkinsonian type (ORPHA:98933, frequent)
- CRELD1 (CRELD disulfide isomerase 1): Jeffries-Lakhani neurodevelopmental syndrome (OMIM:620771, 1/18)
- DNAJC6 (DnaJ heat shock protein family (Hsp40) member C6): Young-onset Parkinson disease (ORPHA:2828, occasional)
- DST (dystonin): lethal congenital contracture syndrome 12 (OMIM:621511, 1/1)
- ECE1 (endothelin converting enzyme 1): Hirschsprung disease, cardiac defects, and autonomic dysfunction (OMIM:613870, 1/1)
- ERBB3 (erb-b2 receptor tyrosine kinase 3): visceral neuropathy, familial, 1, autosomal recessive (OMIM:243180, 1/3)
- FBXO7 (F-box protein 7): Parkinsonian-pyramidal syndrome (ORPHA:171695, frequent)
- FMR1 (fragile X messenger ribonucleoprotein 1): Fragile X-associated tremor/ataxia syndrome (ORPHA:93256, frequent)
- GABBR2 (gamma-aminobutyric acid type B receptor subunit 2): neurodevelopmental disorder with poor language and loss of hand skills (OMIM:617903)
- GBA1 (glucosylceramidase beta 1): late-onset Parkinson disease (OMIM:168600, occasional)
- GFAP (glial fibrillary acidic protein): Alexander disease type II (ORPHA:363722, frequent)
- GLA (galactosidase alpha): Fabry disease (OMIM:301500)
- HTRA2 (HtrA serine peptidase 2): Young-onset Parkinson disease (ORPHA:2828, occasional)
- LGI1 (leucine rich glioma inactivated 1): Epilepsy with auditory features (ORPHA:101046, occasional)
- LIFR (LIF receptor subunit alpha): Stüve-Wiedemann syndrome (ORPHA:3206, very frequent); Stüve-Wiedemann syndrome 1 (OMIM:601559)
- LMNB1 (lamin B1): Adult-onset autosomal dominant leukodystrophy (ORPHA:99027, very frequent)
- LRRK2 (leucine rich repeat kinase 2): Young-onset Parkinson disease (ORPHA:2828, occasional)
- MAPT (microtubule associated protein tau): late-onset Parkinson disease (OMIM:168600, occasional)
- MECP2 (methyl-CpG binding protein 2): Rett syndrome (ORPHA:778, occasional)
- MICAL1 (microtubule associated monooxygenase, calponin and LIM domain containing 1): Epilepsy with auditory features (ORPHA:101046, occasional)
- MT-TL2 (mitochondrially encoded tRNA leucine 2 (CUN)): Alternating hemiplegia of childhood (ORPHA:2131, frequent)
- MT-TT (mitochondrially encoded tRNA threonine): late-onset Parkinson disease (OMIM:168600, occasional)
- NR4A2 (nuclear receptor subfamily 4 group A member 2): late-onset Parkinson disease (OMIM:168600, occasional)
- NTRK1 (neurotrophic receptor tyrosine kinase 1): hereditary sensory and autonomic neuropathy type 4 (OMIM:256800)
- PARK7 (Parkinsonism associated deglycase): Young-onset Parkinson disease (ORPHA:2828, occasional)
- PHOX2B (paired like homeobox 2B): central hypoventilation syndrome, congenital, 1, with or without Hirschsprung disease (OMIM:209880); Haddad syndrome (ORPHA:99803, very frequent)
- PINK1 (PTEN induced kinase 1): Young-onset Parkinson disease (ORPHA:2828, occasional)
- PLA2G6 (phospholipase A2 group VI): PLA2G6-related neurodegeneration, infantile-onset (ORPHA:35069, occasional)
- PODXL (podocalyxin like): Young-onset Parkinson disease (ORPHA:2828, occasional)
- PPOX (protoporphyrinogen oxidase): Variegate porphyria (ORPHA:79473, occasional)
- PRKN (parkin RBR E3 ubiquitin protein ligase): Young-onset Parkinson disease (ORPHA:2828, occasional)
- PRNP (prion protein (Kanno blood group)): Inherited Creutzfeldt-Jakob disease (ORPHA:282166, frequent); Fatal familial insomnia (ORPHA:466, very frequent); fatal familial insomnia (OMIM:600072)
- RELN (reelin): Epilepsy with auditory features (ORPHA:101046, occasional)
- RET (ret proto-oncogene): Haddad syndrome (ORPHA:99803, very frequent)
- RFC1 (replication factor C subunit 1): cerebellar ataxia with neuropathy and bilateral vestibular areflexia syndrome (OMIM:614575, 12/56)
- RHOBTB2 (Rho related BTB domain containing 2): Alternating hemiplegia of childhood (ORPHA:2131, frequent)
- RNU2-2 (RNA, U2 small nuclear 2): developmental and epileptic encephalopathy 119 (OMIM:621304, 1/1)
- SCN11A (sodium voltage-gated channel alpha subunit 11): familial episodic pain syndrome with predominantly lower limb involvement (OMIM:615552, frequent); hereditary sensory and autonomic neuropathy type 7 (OMIM:615548)
- SCN2A (sodium voltage-gated channel alpha subunit 2): Alternating hemiplegia of childhood (ORPHA:2131, frequent)
- SCN3A (sodium voltage-gated channel alpha subunit 3): epilepsy, familial focal, with variable foci 4 (OMIM:617935, 1/1)
- SCN9A (sodium voltage-gated channel alpha subunit 9): primary erythermalgia (OMIM:133020, occasional)
- SIM1 (SIM bHLH transcription factor 1): Obesity due to SIM1 deficiency (ORPHA:369873, very frequent)
- SLC18A2 (solute carrier family 18 member A2): brain dopamine-serotonin vesicular transport disease (OMIM:618049)
- SLC1A3 (solute carrier family 1 member 3): Alternating hemiplegia of childhood (ORPHA:2131, frequent)
- SLC2A1 (solute carrier family 2 member 1): Alternating hemiplegia of childhood (ORPHA:2131, frequent)
- SNCA (synuclein alpha): autosomal dominant Parkinson disease 4 (OMIM:605543); Parkinsonian-pyramidal syndrome (ORPHA:171695, frequent); Young-onset Parkinson disease (ORPHA:2828, occasional)
- SNCAIP (synuclein alpha interacting protein): late-onset Parkinson disease (OMIM:168600, occasional)
- SOX10 (SRY-box transcription factor 10): PCWH syndrome (OMIM:609136); Peripheral demyelinating neuropathy-central dysmyelinating leukodystrophy-Waardenburg syndrome-Hirschsprung disease (ORPHA:163746, occasional)
- SYNJ1 (synaptojanin 1): Young-onset Parkinson disease (ORPHA:2828, occasional)
- TBP (TATA-box binding protein): late-onset Parkinson disease (OMIM:168600, occasional)
- TSPYL1 (TSPY like 1): Sudden infant death-dysgenesis of the testes syndrome (ORPHA:168593, very frequent)
- TTR (transthyretin): ATTRV30M amyloidosis (ORPHA:85447, frequent); ATTRV122I amyloidosis (ORPHA:85451, occasional); amyloidosis, hereditary systemic 1 (OMIM:105210)
- TUBB3 (tubulin beta 3 class III): Cortical dysgenesis with pontocerebellar hypoplasia due to TUBB3 mutation (ORPHA:300570, occasional)
- TXN2 (thioredoxin 2): Combined oxidative phosphorylation defect type 29 (ORPHA:478029, very frequent)
- UCHL1 (ubiquitin C-terminal hydrolase L1): Young-onset Parkinson disease (ORPHA:2828, occasional)
- VPS11 (VPS11 core subunit of CORVET and HOPS complexes): leukodystrophy, hypomyelinating, 12 (OMIM:616683); VPS11-related autosomal recessive hypomyelinating leukodystrophy (ORPHA:466934, frequent)
- VPS13A (vacuolar protein sorting 13 homolog A): Choreoacanthocytosis (ORPHA:2388, very rare)
- VPS13C (vacuolar protein sorting 13 homolog C): autosomal recessive early-onset Parkinson disease 23 (OMIM:616840, 2/3); Young-onset Parkinson disease (ORPHA:2828, occasional)
- WDR45 (WD repeat domain 45): Beta-propeller protein-associated neurodegeneration (ORPHA:329284, frequent); neurodegeneration with brain iron accumulation 5 (OMIM:300894)
- WFS1 (wolframin ER transmembrane glycoprotein): Wolfram syndrome (ORPHA:3463, occasional)

Genes in whose patients this phenotype was looked for and not seen (3):
- SCN9A : channelopathy-associated congenital insensitivity to pain, autosomal recessive (OMIM:243000, 0/9)
- SYNE1 (spectrin repeat containing nuclear envelope protein 1): autosomal recessive ataxia, Beauce type (OMIM:610743, 0/53)
- MDGA2 (MAM domain containing glycosylphosphatidylinositol anchor 2): developmental and epileptic encephalopathy 122 (OMIM:621608, 0/7)

Further genes annotated to more specific terms (60):
ALK, ARSA, ATP7A, CAV1, CHCHD2, CHRNA3, COL1A1, COL5A1, COL5A2, CTSA, CYB561, CYP11B2, DBH, DLST, DNAJC13, DNMT3A, EIF4G1, ELP1, EPAS1, FH, GBE1, GIGYF2, GMPPA, GNB2, GSN,
HACE1, HEXB, IL12A, IL12RB1, IRF5, KIF1B, LEP, LEPR, LIN28B, LMO1, MAX, MDH2, MMEL1, MYCN, NF1, POLR3A, POU2AF1, PSAP, RAB3A, SAA1, SDHA, SDHAF2, SDHB, SDHC, SDHD,
SLC25A11, SLC6A2, SPG11, SPIB, TM2D3, TMEM127, TNFSF15, TNPO3, VHL, VPS35

Phenotype: Abnormal autonomic nervous system physiology
A functional abnormality of the autonomic nervous system.
Identifier: HP:0012332
Synonyms: Autonomic dysfunction; Autonomic dysregulation; Dysautonomia
Parent terms: is a Abnormality of the autonomic nervous system
Child terms with annotated genes: Orthostatic hypotension (62); Horner syndrome (9); Autonomic bladder dysfunction (3); Autonomic erectile dysfunction (1); Orthostatic tachycardia (1)
